Organism: Homo sapiens
Source: Harmonizome dataset Reactome Pathways 2024
Set type: pathway
Association: protein-pathway associations from curated pathways
Measurement: association by literature curation

Genes (11):
- CYP2F1 (cytochrome P450 family 2 subfamily F member 1)
- CYP2D6 (cytochrome P450 family 2 subfamily D member 6 (gene/pseudogene))
- CYP2C8 (cytochrome P450 family 2 subfamily C member 8)
- CYP2C9 (cytochrome P450 family 2 subfamily C member 9)
- CYP2C19 (cytochrome P450 family 2 subfamily C member 19)
- CYP2A13 (cytochrome P450 family 2 subfamily A member 13)
- CYP2E1 (cytochrome P450 family 2 subfamily E member 1)
- CYP2B6 (cytochrome P450 family 2 subfamily B member 6)
- CYP2A6 (cytochrome P450 family 2 subfamily A member 6)
- CYP2A7 (cytochrome P450 family 2 subfamily A member 7)
- CYP2S1 (cytochrome P450 family 2 subfamily S member 1)

Set: CYP2E1 reactions
Link: https://reactome.org/PathwayBrowser/#/R-HSA-211999
